Gene list: Tietze syndrome
Species: Homo sapiens
Database: Enrichr library Rare Diseases AutoRIF Gene Lists
Set type: genes associated with a disease
Resource: https://amp.pharm.mssm.edu/geneshot/

Genes (19):
AFP BAD BOLL CD4 CTLA4 HLA-B KIT LPA MAL MARS1 MITF PAX3 PTPN11 PTS SOX10 SRC STS STX2 UNG
